# zaprinast TTD 00011899

Organism: Homo sapiens
Source: Enrichr library DSigDB
Set type: genes related to a drug: targets, kinase assay hits, perturbation signatures and literature links
Resource: http://tanlab.ucdenver.edu/DSigDB/DSigDBv1.0/

Genes (13):
- USP2 (ubiquitin specific peptidase 2)
- PDE1B (phosphodiesterase 1B)
- EHMT2 (euchromatic histone lysine methyltransferase 2)
- ALDH1A1 (aldehyde dehydrogenase 1 family member A1)
- GPR35 (G protein-coupled receptor 35)
- PDE1C (phosphodiesterase 1C)
- HPGD (15-hydroxyprostaglandin dehydrogenase)
- ALOX15 (arachidonate 15-lipoxygenase)
- PDE4D (phosphodiesterase 4D)
- HIF1A (hypoxia inducible factor 1 subunit alpha)
- PDE5A (phosphodiesterase 5A)
- CYP1A2 (cytochrome P450 family 1 subfamily A member 2)
- PDE1A (phosphodiesterase 1A)
